Organism: Homo sapiens
Source: miEAA, NPInter mature

microRNAs (11):
- hsa-miR-1-3p
- hsa-miR-106b-3p
- hsa-miR-1237-3p
- hsa-miR-1255a
- hsa-miR-224-3p
- hsa-miR-3182
- hsa-miR-4284
- hsa-miR-4287
- hsa-miR-522-3p
- hsa-miR-744-3p
- hsa-miR-877-3p

microRNA set: FBXO22
